Gene set: PCI-30
Species: Homo sapiens
Database: Harmonizome dataset COSMIC Cell Line Gene Mutation Profiles
Description: cell line derived from -666 (Catalogue of Somatic Mutations In Cancer)
Set type: cell line
Association: gene-cell line associations by mutation of gene in cell line
Measurement: gene mutation by data aggregation

Genes (541):
ARFGEF2 TM9SF3 ZNF526 KDM4B PCDHGA4 SI SLC12A9 NUTM2B SLC4A5 TRPA1 NPAT SPSB2 BMS1 TENM4 STAG3L2 IL20RA RHOF TJAP1 BCAS3 DOP1B USP11 ANGPTL3 PCDHB12 ITGB4 IL17REL
OR2T8 FXR1 HADHA ZCCHC14 ABCB6 UBASH3A MAGI1 DDRGK1 DBNDD2 KIF21B SLC31A1 MYCN PCDHGB3 MDGA1 CHD9 SLC17A5 PATJ TULP3 CD209 CD40 JARID2 TRMT5 PHF11 FANCI MBTPS1
RNF213 ARHGAP21 NCF2 TRAK1 USP48 CARM1 OAS2 BATF2 GSPT2 TARS2 TTF2 ZNF667 NUDT5 MON1B STXBP5L MYLK GTF2E2 GPR87 H6PD MGMT ABCD1 PCIF1 PRPF40B SPRR2E KITLG
BLNK TRIM63 SLCO1B1 UTP25 PKP2 ARHGAP29 PLA2G4A ITGB2 CHPF2 HTR6 NR2F2 UBR7 ZNF841 ACSM1 WDR87 PDS5B PKIB ADORA1 HRNR MSC OTOG CACNA2D4 ZNF77 LIN37 SLC52A2
MUC3A MROH2A UBA7 PCDHGB6 RELB FCRL1 FER1L5 MSH4 CEMIP TRPC5 STAB1 PELP1 POLQ PNOC PKLR PIK3R5 PDCL KNDC1 RELN PCDHGA7 PTPRJ PCDHGA3 TECPR1 ZNF257 HDX
AAK1 DDX39B MRPS5 WDR54 ZNF812P PCDHGA1 ZNF638 STOX2 TNC ARHGAP23 COL25A1 ADAMTS1 MBD1 MMP9 CCDC144NL CIB2 VCPKMT MMP11 IDO2 WIPF2 CYP2E1 PDE4DIP PDE6C PCDHB4 CD19
SLC23A2 GPATCH2 TNFRSF10A MYH15 OR10AD1 FRG1 ABTB3 SELP DOCK7 AQP2 FSCN3 TRIM22 FLNC MAPK4 SMAD1 CCNE1 ZNF438 CRKL NRF1 LTB4R2 NFASC CATSPERT C1R ENTREP1 SAFB2
IMMT GKN2 EPYC CCDC83 NUFIP2 CREB5 IL17RC PCDHGA12 ZNF205 PAX4 PTCH1 ANKEF1 LHFPL4 RBM17 USP14 FAM171A1 PSMG2 FLNA DNAH9 CRTAC1 NINJ1 ITSN1 GDF11 MYO3B SMARCAL1
TCF12 MST1R PCDHGA9 SLITRK2 ACOT11 BCL9 TTN GCNT2 IQSEC1 PCDHGC4 CXCR2 CHRM5 AHRR HEATR5A ATPAF1 CUX2 DHPS KIF13B KLHL6 KLRC2 LRRC63 GALNT18 LRRK2 MUC6 RARB
ZNF644 PRKAB1 POLH MLLT10 AURKB LRRC19 PHLDA3 PRB2 NAV3 SPAG11B LPIN3 F13A1 TCFL5 CA9 VWA5A PRAM1 ZNF35 CLN8 OSBPL8 ADAD1 DDX11 HTR2B CYP4Z1 LDHD KRT10
SEMA3A FMO6P RASAL1 KMT2D TKTL1 PIGB CEP295 SPAG11A SPTBN5 CDC27 SLC6A16 GOLGA6A NFKB1 USH2A ABCC12 BTNL9 PTH2R PDE5A PSMB4 GRAMD2A RPL14 PZP HBE1 MOCS1 POLR1A
DUOX2 MYH8 MYO6 ITPRID1 OBSCN MRRFP1 XPO5 PIK3CG HPD PCDHGA2 CASZ1 PLA2G4C IFI16 IFT172 SLC37A2 SPTAN1 SUSD1 TBATA PLXNA4 FCAMR PCDHGB1 NOBOX CNTNAP5 ZNF415 ATP11C
TRERF1 PCDHGC3 ZNF784 MRPL32 PSMC3IP ZNF577 PLA2G1B PKP3 KANK4 CNDP1 PCDHGA8 SACK1H DMBT1 PCDHGA6 KCNQ4 AP2A1 TMBIM6 PHLDB1 MAP3K12 FYCO1 MUC16 CCDC50 ANXA6 ZNF335 LRP2
SCEL NEK5 FAM124B SLC68A1 RFWD3 SFRP1 PCDHGC5 RTTN PRDM4 MRTFB PCDHGB4 MXRA5 UMODL1 AHR CACNA1D CX3CL1 POGZ SUPV3L1 SLCO6A1 RPS4XP21 NBN PARD3 RPH3A OR10A4 GCNT3
COL11A1 TRIM9 PCDHGB2 NLK KLRC3 MAP3K6 ZNF541 CRIM1 PTPRZ1 DENND5B PKHD1L1 RHOBTB3 R3HDM1 ADAMTSL4 BRDT UGGT2 INSC UNKL SLC6A11 ATP1A2 NEMF PCDHGA10 FAR1 HNRNPUL1 DNAH3
TAF5 HAPLN1 ZNF562 SSC5D SYCP1 DGKZ ST6GALNAC6 ABCC10 LITAF TDRD6 NOD1 NUMA1 ZNF585B MUSK GAA SLC16A12 ATRX ITGA10 PGK2 SP140L PLCH2 SLIT3 TP53INP1 ELN GRAP2
DAB2 PXDN MSH2 OR10H2 PTGR2 PLCB4 LRP5 PRLHR SFI1 ESYT3 KRT5 SVIL NUP153 CRYBG3 EPB41L4A H3C10 ZGPAT MYO1E UBR4 NYNRIN CTSL3P B2M ZNF479 LILRB2 CTRC
EXTL2 ARHGEF40 SLITRK1 FOXA3 XPNPEP1 SYNE2 NRAP ADGRL2 DSCAM MUC3B GUCY2C ST6GAL1 SEMA6D PRIM2 FHDC1 ZNF474 ANAPC5 HCLS1 MAP1A KANK2 PCDHG@ SYK ANKRD34A SIGLEC1 EME1
TRPM6 PPM1B MGRN1 ATP1A4 CLCF1 OR8K3 NRBF2 LIN9 DISP1 MYOM3 PER3 TGM3 SV2C MUC4 GPR146 KCNA10 COL6A3 TSPAN18 SLC5A11 PCDHGB7 NNT VPS13B LGALS3BP TBC1D2 IDH3B
MUC17 B4GALT2 GRIK4 NEK11 SMOX SCRT2 TET3 DDI1 NOTCH2NLA ZSWIM8 PLAAT1 NDUFA10 ETV2 PPFIA1 FLG RPTOR RNF122 OR6C3 SPTA1 SNRNP200 VCAN DNMBP PRKCD CLIP3 EXTL3
ARK2C MMP2 CDK4 HGFAC ATP10A ATP7B AMDHD1 PCDHGA5 SPATA20 RTL3 RPUSD1 OR10H1 CRAMP1 COL26A1 GRM1 YEATS2 ZNF676 ZNF33B ZSCAN5B LRIG1 TCOF1 FIGNL1 GPATCH8 TAS2R42 IMP4
CDAN1 FAM53A WDR20 NISCH TP53 MGA TRIM64B ADAMTS20 ARHGAP22 PCDHGA11 AMY2B SEMA7A ZNF514 SNX31 AKAP11 RIMS3
